male sex determination
Rattus norvegicus, Gene Ontology annotations

The specification of male sex of an individual organism.

Identifier: GO:0030238
Parent terms: is a sex determination; part of multicellular organism development
Child terms with annotated genes: male germ-line sex determination (2); male somatic sex determination (1)
Aspect: biological process
Evidence codes: IBA biological aspect of ancestor; IEA electronic annotation; IEP expression pattern; IMP mutant phenotype; ISO sequence orthology

Genes annotated directly (6):
- Dmrt1 (doublesex and mab-3 related transcription factor 1): involved in, IEA; ISO
- Gnrh1 (gonadotropin releasing hormone 1): involved in, IMP PMID:7012206
- Nr5a1 (nuclear receptor subfamily 5, group A, member 1): involved in, IEA; ISO
- Six4 (SIX homeobox 4): involved in, ISO
- Sry (sex determining region Y): acts upstream of or within, ISO | involved in, IEP PMID:8430080; ISO
- Sry3b2 (sex-determining region Y protein 3B2): acts upstream of or within, ISO | involved in, IEP PMID:8430080; ISO

Genes annotated directly: acts upstream of or within, ISO (10):
- Insrr (insulin receptor-related receptor)
- Ptgdr (prostaglandin D2 receptor)
- Fgf9 (fibroblast growth factor 9)
- Sox9 (SRY-box transcription factor 9)
- Nr0b1 (nuclear receptor subfamily 0, group B, member 1)
- Igf1r (insulin-like growth factor 1 receptor)
- Ptgdrl1 (prostaglandin D2 receptor-like 1)
- Dhh (desert hedgehog signaling molecule)
- Insr (insulin receptor)
- Sf1 (splicing factor 1)

Genes annotated directly: involved in, IBA (4):
LOC134484451, Sry2, Sry3, Sry4

Further genes annotated to more specific terms (2):
- Map3k4 (mitogen activated protein kinase kinase kinase 4)
- Ar (androgen receptor)
